Organism: Homo sapiens
Source: miEAA, NPInter mature

microRNAs (60):
hsa-miR-586, hsa-miR-549a-3p, hsa-miR-218-2-3p, hsa-miR-616-3p, hsa-miR-519e-3p, hsa-miR-193a-3p, hsa-miR-513c-5p, hsa-miR-20b-3p, hsa-miR-181a-3p, hsa-miR-200c-3p, hsa-miR-522-3p, hsa-miR-449b-3p, hsa-miR-657, hsa-miR-656-3p, hsa-miR-372-3p, hsa-miR-338-3p, hsa-miR-2115-3p, hsa-miR-145-3p, hsa-miR-3184-5p, hsa-miR-23b-3p, hsa-miR-606, hsa-miR-4308, hsa-miR-193b-3p, hsa-miR-3164, hsa-miR-1245a,
hsa-miR-224-3p, hsa-miR-15a-3p, hsa-miR-514b-3p, hsa-miR-3176, hsa-miR-767-3p, hsa-miR-1323, hsa-miR-892a, hsa-miR-3160-3p, hsa-miR-203a-3p, hsa-miR-582-3p, hsa-miR-660-5p, hsa-miR-423-3p, hsa-miR-548o-3p, hsa-miR-550a-3p, hsa-miR-655-3p, hsa-miR-499a-3p, hsa-miR-29b-1-5p, hsa-miR-370-3p, hsa-miR-491-3p, hsa-miR-130a-3p, hsa-miR-34c-3p, hsa-miR-23a-3p, hsa-miR-3148, hsa-miR-625-3p, hsa-miR-670-3p,
hsa-miR-890, hsa-miR-515-3p, hsa-miR-2053, hsa-miR-512-3p, hsa-miR-4262, hsa-miR-134-5p, hsa-miR-34a-3p, hsa-miR-214-3p, hsa-miR-449a, hsa-miR-3118

microRNA set: CIAO1
